Organism: Mus musculus
Source: miEAA, miRPathDB GO Biological process mature

microRNAs (4):
- mmu-miR-540-5p
- mmu-miR-5110
- mmu-miR-5124a
- mmu-miR-764-3p

microRNA set: amine metabolic process
